abnormal glycerol level
Mus musculus, Mouse Genome Informatics, Mammalian Phenotype annotations of single-gene genotypes

abnormal level of trihydroxy sugar alcohols that are precursors for synthesis of triacylglycerols, and of phospholipids and cellular glucose in the liver and adipose tissue; fat catabolism results in the release of glycerol and fatty acids into the bloodstream to be used as an energy source

Identifier: MP:0003439
Parent terms: is a abnormal lipid level
Child terms with annotated genes: decreased glycerol level (29); increased glycerol level (31); abnormal circulating glycerol level (53); abnormal urine glycerol level (2)

Genes whose perturbation gives this phenotype (4):
- Acbd5 (acyl-Coenzyme A binding domain containing 5): Acbd5<tm1a(EUCOMM)Wtsi>/Acbd5<tm1a(EUCOMM)Wtsi> PMID:33244184
- Pdk4 (pyruvate dehydrogenase kinase, isoenzyme 4): Pdk4<tm1Rhar>/Pdk4<tm1Rhar> PMID:16606348
- Plin1 (perilipin 1): Plin1<tm1Chan>/Plin1<tm1Chan> PMID:11101849
- Slc13a5 (solute carrier family 13 (sodium-dependent citrate transporter), member 5): Slc13a5<tm1.2Helf>/Slc13a5<tm1.2Helf> PMID:21803289

Further genes annotated to more specific terms (57):
Actr6, Adck2, Akr1b7, Aqp7, Aqp9, Aspm, Bhlhe40, Bscl2, C1qtnf2, Camsap3, Cav1, Cblif, Ccdc18, Ces1d, Chd7, Cibar1, Clpp, Defb14, Dgki, Dhtkd1, Dop1b, Dusp3, Ecscr, Elk4, Entpd1,
Epb41l5, Fabp2, G0s2, Gk, Glg1, Gsk3a, Gys2, Heatr3, Ift25, Klf15, Lgals12, Lgals7, Lipe, Lrig3, Mgll, Mindy1, Nsun2, P2rx7, P2ry13, Pde3b, Ptpn11, Rpia, Rpn2, Scube3, Setmar,
Sidt2, Thrb, Trappc9, Trmt10a, Vamp7, Zfp763, Zmym4
